Organism: Homo sapiens
Source: miEAA, GO Annotations indirect mature

microRNAs (70):
- hsa-miR-100-5p
- hsa-miR-105-5p
- hsa-miR-10b-5p
- hsa-miR-125a-5p
- hsa-miR-125b-5p
- hsa-miR-126-3p
- hsa-miR-133b
- hsa-miR-138-5p
- hsa-miR-143-3p
- hsa-miR-149-3p
- hsa-miR-155-5p
- hsa-miR-184
- hsa-miR-185-3p
- hsa-miR-185-5p
- hsa-miR-188-5p
- hsa-miR-192-3p
- hsa-miR-192-5p
- hsa-miR-193b-3p
- hsa-miR-196b-5p
- hsa-miR-199a-3p
- hsa-miR-19a-3p
- hsa-miR-206
- hsa-miR-22-3p
- hsa-miR-26b-5p
- hsa-miR-27a-5p
- hsa-miR-302a-3p
- hsa-miR-302b-3p
- hsa-miR-302c-3p
- hsa-miR-302d-3p
- hsa-miR-3191-5p
- hsa-miR-326
- hsa-miR-330-5p
- hsa-miR-340-5p
- hsa-miR-34a-5p
- hsa-miR-365a-3p
- hsa-miR-365b-3p
- hsa-miR-374b-5p
- hsa-miR-378a-3p
- hsa-miR-378b
- hsa-miR-378c
- hsa-miR-378d
- hsa-miR-378e
- hsa-miR-378f
- hsa-miR-378h
- hsa-miR-378i
- hsa-miR-382-3p
- hsa-miR-409-3p
- hsa-miR-422a
- hsa-miR-451a
- hsa-miR-4638-3p
- hsa-miR-4689
- hsa-miR-4742-3p
- hsa-miR-4757-3p
- hsa-miR-494-3p
- hsa-miR-495-3p
- hsa-miR-496
- hsa-miR-518c-5p
- hsa-miR-542-3p
- hsa-miR-625-3p
- hsa-miR-637
- hsa-miR-6503-3p
- hsa-miR-654-3p
- hsa-miR-6764-3p
- hsa-miR-6817-3p
- hsa-miR-6824-3p
- hsa-miR-6866-3p
- hsa-miR-6873-3p
- hsa-miR-708-5p
- hsa-miR-7110-3p
- hsa-miR-99a-5p

microRNA set: mitigation of host antiviral defense response (GO:0019049)
